Organism: Mus musculus
Source: MSigDB 2026.2.Mm, GO biological process

Members (5):
Abcb10, Abcb7, Fam210b, Slc6a9, Srrd

Gene list: GOBP_REGULATION_OF_TETRAPYRROLE_BIOSYNTHETIC_PROCESS
regulation of tetrapyrrole biosynthetic process
Exact source: GO:1901463
